Organism: Mus musculus
Source: singleCellBase
Tissue: Colon

Markers, PMID 30270042 (2):
Krt19, Epcam

Markers, PMID 32970988 (6):
Muc2, Ca1, Ca4, Krt19, Krt18, Krt8

Markers, PMID 33306673 (5):
- Axin2 (axin 2)
- Epcam (epithelial cell adhesion molecule)
- Krt19 (keratin 19)
- Lgr5 (leucine rich repeat containing G protein coupled receptor 5)
- Mki67 (antigen identified by monoclonal antibody Ki 67)

Markers, PMID 33306673 (4):
- Krt19 (keratin 19)
- Atoh1 (atonal bHLH transcription factor 1)
- Muc2 (mucin 2)
- Epcam (epithelial cell adhesion molecule)

Markers, PMID 33306673 (4):
Krt19, Reg4, Epcam, Atoh1

Markers, PMID 33306673 (5):
Guca2a, Krt19, Aldh1l1, Epcam, Alpi

Markers, PMID 33306673 (5):
Epcam, Chga, Krt19, Chgb, Neurod1

Cell type: Epithelial cells, Colon
Subtypes: Intestinal epithelial stem cells and transit-amplifying cells; Goblet cells; Deep crypt secretory cells; Enterocytes; Enteroendocrine cells
Papers: Structural Remodeling of the Human Colonic Mesenchyme in Inflammatory Bowel Disease | Macrophages Maintain Epithelium Integrity by Limiting Fungal Product Absorption | Distinct populations of crypt-associated fibroblasts act as signaling hubs to control colon homeostasis
